Organism: Homo sapiens
Source: DisGeNET, all sources
Class: Disease or Syndrome

Score 0.3 or more (16):
- SCN3B (sodium voltage-gated channel beta subunit 3)
- SCN5A (sodium voltage-gated channel alpha subunit 5)
- HCN4 (hyperpolarization activated cyclic nucleotide gated potassium channel 4)
- KCNJ5 (potassium inwardly rectifying channel subfamily J member 5)
- CACNA1D (calcium voltage-gated channel subunit alpha1 D)
- CACNA2D1 (calcium voltage-gated channel auxiliary subunit alpha2delta 1)
- CACNB2 (calcium voltage-gated channel auxiliary subunit beta 2)
- KCND3 (potassium voltage-gated channel subfamily D member 3)
- KCNJ8 (potassium inwardly rectifying channel subfamily J member 8)
- MYH6 (myosin heavy chain 6)
- PKP2 (plakophilin 2)
- POMC (proopiomelanocortin)
- SCN1B (sodium voltage-gated channel beta subunit 1)
- SCN2B (sodium voltage-gated channel beta subunit 2)
- SCN10A (sodium voltage-gated channel alpha subunit 10)
- GPD1L (glycerol-3-phosphate dehydrogenase 1 like)

Score below 0.1, mostly text-mined (24):
- ANK2 (ankyrin 2)
- KCNJ3 (potassium inwardly rectifying channel subfamily J member 3)
- GJC1 (gap junction protein gamma 1)
- APRT (adenine phosphoribosyltransferase)
- DECR1 (2,4-dienoyl-CoA reductase 1)
- DNAH8 (dynein axonemal heavy chain 8)
- EMD (emerin)
- GJA1 (gap junction protein alpha 1)
- GJA5 (gap junction protein alpha 5)
- GNB2 (G protein subunit beta 2)
- TLX2 (T cell leukemia homeobox 2)
- IL10 (interleukin 10)
- KCNJ1 (potassium inwardly rectifying channel subfamily J member 1)
- KCNQ1 (potassium voltage-gated channel subfamily Q member 1)
- MFAP1 (microfibril associated protein 1)
- PITX2 (paired like homeodomain 2)
- SLC8A1 (solute carrier family 8 member A1)
- TBX3 (T-box transcription factor 3)
- TGFB1 (transforming growth factor beta 1)
- KCNE2 (potassium voltage-gated channel subfamily E regulatory subunit 2)
- NAA50 (N-alpha-acetyltransferase 50, NatE catalytic subunit)
- MIR106B (microRNA 106b)
- MIR17HG (miR-17-92a-1 cluster host gene)
- MIR423 (microRNA 423)

Disease: Sinus Node Dysfunction (disorder)
UMLS: C0428908
